acute inflammatory response (GO:0002526)
Rattus norvegicus, miEAA, GO Annotations indirect mature

microRNAs (8):
- rno-miR-130a-3p
- rno-miR-203a-3p
- rno-miR-290
- rno-miR-30a-5p
- rno-miR-30b-5p
- rno-miR-30c-5p
- rno-miR-30e-5p
- rno-miR-382-5p
